Gene set: PMC6993408-13046 2020 1533 MOESM5 ESM.xls-01 Gene sets-AKT UP MTOR DN V1 UP
Species: Homo sapiens
Database: Enrichr library Rummagene signatures
Study: PMC6993408
Set type: gene sets mined from supplementary tables of open-access papers
Resource: https://rummagene.com/

Labelled up (205):
NIBAN1, TESC, ANGPTL1, MLLT1, PSG6, SAA1, FXR2, JUNB, ATF3, IFIT1B, FXYD4, PLK2, KCNQ1, CXCL2, DAZ4, NFIL3, PSG8, ING2, HIF3A, AK4P3, SLC6A6, HOXB3, CEACAM1, CXCL5, LGMN,
ARG1, MSR1, CALCA, TLCD4, DHCR7, PRSS37, ZBTB21, PON1, CD55, VILL, CXCL16, BCAS2, DAZ3, MVP, CXCL6, HCN2, TACSTD2, NIN, CCL23, CEACAM5, GDE1, GDPD2, EDN1, RAB3IP, SPRR2D,
ANXA13, PTPRJ, HLA-DQB1, SUSD4, BMP8A, HIC2, CTNS, BACE2, DUSP1, PDZD11, HLA-DQB2, PDE10A, CPNE6, CXCL3, ADORA2B, BMP8B, ILRUN, GGA1, RNF41, MPZL2, FLT1, TMEM40, MYCN, DAGLB, CRLF1,
CLMN, TPD52L3, IFIT1, HMCES, SPRR2F, TMEM186, SGPL1, SPRR2G, KLF10, ZNF746, PACSIN3, KCNK5, GPX8, SPRR2A, UBE2R2, FBXL15, TPRN, RBM4, EFNB2, DAZ2, KCNH3, RASAL3, VANGL2, NOL12, PSMD7,
MAN2B2, DSCAM, ADAM10, HOXB5, SLC39A8, ABCA7, LSS, APOC2, TOR3A, MPP2, SPINK4, PSG1, KRT23, TTLL1, SPRR2E, RIMKLB, MGARP, SUCO, PSG7, PLSCR1, SPRR2B, A4GALT, RASD1, AK4, CEACAM6,
ALDOC, GLDC, LRG1, MYO5B, GIPC1, CARD19, FBXO6, ST6GALNAC6, CXCL1, PLAGL1, RNF19B, SH3BGRL2, ARRDC4, LYPD1, CIRSR, TGIF1, PAK1, GAK, RUNDC3A, WFDC12, SLC44A1, KLF6, GUSB, PSCA, HBEGF,
LAMC2, METRNL, NEU1, DAZ1, FKBP8, GSDMC, NFKB2, TNFRSF12A, PPP1R3F, HCK, CPE, SYT17, PSG3, GPD2, MICU1, PON2, DUSP10, CDKN2B, MAL2, PLAT, IL1R1, PSG4, CEACAM7, SAA2, SEC14L2,
RASSF1, BSND, DUSP8, ADGRG1, TRAF3, PARM1, CCL15, SYT8, PTGDR2, SFTPD, GCH1, S100A8, TMPRSS4, SPHK1, PALM2AKAP2, TJP3, KCTD9, VAT1, ELL, DHCR24, PSG9, DAZL, CDKN2A, PYGL, SOCS6,
PDK3, CAMKK1, VAMP5, TMCC3, PFDN2
